# positive regulation of hypoxia-inducible factor-1alpha signaling pathway

Organism: Bos taurus
Source: Gene Ontology annotations
Aspect: biological process
Evidence codes: IBA biological aspect of ancestor; IEA electronic annotation; ISS sequence or structural similarity

Any process that activates or increases the frequency, rate or extent of hypoxia-inducible factor-1alpha signaling pathway.

Genes annotated directly (1):
- RWDD3 (RWD domain containing 3): involved in, IEA; ISS; IBA

Identifier: GO:1902073
Synonyms: activation of HIF1alpha pathway; activation of hypoxia-inducible factor-1alpha signalling pathway; positive regulation of HIF1alpha pathway; positive regulation of hypoxia-inducible factor-1alpha signalling pathway; up regulation of HIF1alpha pathway; up regulation of hypoxia-inducible factor-1alpha signaling pathway
Parent terms: is a regulation of hypoxia-inducible factor-1alpha signaling pathway; is a positive regulation of intracellular signal transduction
Regulates: positively regulates hypoxia-inducible factor-1alpha signaling pathway
